Organism: Danio rerio
Source: Alliance of Genome Resources disease annotations
Evidence codes: IEA electronic annotation

Associated genes (13):
- abcc8 (ATP binding cassette subfamily C member 8): implicated via orthology, IEA based on ABCC8 (Hsa)
- abcc8b (ATP binding cassette subfamily C member 8b): implicated via orthology, IEA based on ABCC8 (Hsa)
- hk1 (hexokinase 1): implicated via orthology, IEA based on GLK1 (Sce)
- hk2 (hexokinase 2): implicated via orthology, IEA based on GLK1 (Sce)
- hnf1a (HNF1 homeobox a): implicated via orthology, IEA based on HNF1A (Hsa)
- hnf4a (hepatocyte nuclear factor 4, alpha): implicated via orthology, IEA based on Hnf4 (Dme)
- hnf4b (hepatic nuclear factor 4, beta): implicated via orthology, IEA based on Hnf4 (Dme)
- ins (preproinsulin): implicated via orthology, IEA based on Ins2 (Mmu)
- insb (preproinsulin b): implicated via orthology, IEA based on Ins2 (Mmu)
- mafaa (MAF bZIP transcription factor Aa): implicated via orthology, IEA based on Mafa (Mmu)
- pdx1 (pancreatic and duodenal homeobox 1): implicated via orthology, IEA based on Pdx1 (Mmu)
- tgm2a (transglutaminase 2, C polypeptide A): implicated via orthology, IEA based on Tgm2 (Mmu)
- tgm2b (transglutaminase 2b): implicated via orthology, IEA based on Tgm2 (Mmu)

Further genes annotated to more specific terms (12):
- appl1 (adaptor protein, phosphotyrosine interacting with PH domain and leucine zipper 1)
- blk (BLK proto-oncogene, Src family tyrosine kinase)
- cel.1 (carboxyl ester lipase, tandem duplicate 1)
- cel.2 (carboxyl ester lipase, tandem duplicate 2)
- gck (glucokinase (hexokinase 4))
- hnf1ba (HNF1 homeobox Ba)
- hnf1bb (HNF1 homeobox Bb)
- kcnj11 (potassium inwardly rectifying channel subfamily J member 11)
- klf11a (KLF transcription factor 11a)
- klf11b (KLF transcription factor 11b)
- neurod1 (neuronal differentiation 1)
- pax4 (paired box 4)

Disease: maturity-onset diabetes of the young
A diabetes mellitus that has material basis in autosomal dominant inheritance of mutations in the MODY genes impacting beta-cell function, typically occurring before 25 years of age and caused by primary insulin secretion defects.
Identifier: DOID:0050524
Synonyms: Mason-type diabetes; maturity-onset diabetes mellitus in young; MODY
Parent terms: is a autosomal dominant disease; is a diabetes mellitus
Child terms with annotated genes: Fanconi renotubular syndrome 4 (1); maturity-onset diabetes of the young type 1 (2); maturity-onset diabetes of the young type 2 (1); renal cysts and diabetes syndrome (2); maturity-onset diabetes of the young type 3 (1); maturity-onset diabetes of the young type 4 (1); maturity-onset diabetes of the young type 6 (1); maturity-onset diabetes of the young type 8 (2); maturity-onset diabetes of the young type 7 (2); maturity-onset diabetes of the young type 9 (1); maturity-onset diabetes of the young type 10 (2); maturity-onset diabetes of the young type 11 (1); maturity-onset diabetes of the young type 13 (1); maturity-onset diabetes of the young type 14 (1)
